Disease: congenital myasthenic syndrome 3B
Species: Rattus norvegicus
Database: Rat Genome Database disease ontology annotations
Description: A congenital myasthenic syndrome characterized by autosomal recessive inheritance of postsynaptic neuromuscular junction defects resulting in rapid decay in endplate current and a failure to reach the threshold for depolarization and early onset progressive muscular weakness that has material basis in homozygous or compound heterozygous mutation in the CHRND gene on chromosome 2q37.
Identifier: DOID:0110665
Synonyms: CMS3B; congenital myasthenic syndrome 3B, fast-channel
Parent terms: is a autosomal recessive disease; is a congenital myasthenic syndrome; is a Congenital Myasthenic Syndrome, Fast-Channel
Evidence codes: ISO sequence orthology

Genes annotated directly (1):
- Chrnd (cholinergic receptor nicotinic delta subunit): ISO from OMIM; ISO from ClinVar PMID:11435464
